Organism: Candida tropicalis MYA-3404
Source: Gene Ontology annotations
Aspect: biological process
Evidence codes: IEA electronic annotation

Genes annotated directly (1):
- KEX2 (kexin): acts upstream of or within, IEA

GO term: symbiont-mediated disruption of host extracellular matrix
The process in which an organism effects a change that impairs the structure or function of the host extracellular matrix.
Identifier: GO:0141066
Parent terms: is a symbiont-mediated disruption of host cellular anatomical structure
